GOBP_MRNA_CATABOLIC_PROCESS
Mus musculus, MSigDB 2026.2.Mm, GO biological process

mRNA catabolic process

Exact source: GO:0006402

Members (292):
A1cf, Adarb2, Ago1, Ago2, Ago3, Ago4, Alkbh5, Angel1, Angel2, Apex1, Apobec1, Arid5a, Atm, Axin2, Bicc1, Boll, Brf1, Btg2, Cacng7, Calcr, Caprin1, Carhsp1, Casc3, Celf1, Cfap161,
Cirbp, CK137956, Cnot1, Cnot10, Cnot2, Cnot3, Cnot4, Cnot6, Cnot6l, Cnot7, Cnot8, Cnot9, Cpeb3, Cryz, Csdc2, Csde1, Ctif, Cul4a, Dazl, Dcaf12, Dcp1a, Dcp1b, Dcp2, Dcps, Ddx5,
Dhx34, Dhx36, Dhx9, Dicer1, Dis3, Dis3l, Dis3l2, Dnd1, Dxo, E2f1, Edc3, Edc4, Eif3e, Eif4a3, Eif4a3l1, Eif4a3l2, Eif4enif1, Elavl1, Elavl4, Epha4, Exosc1, Exosc10, Exosc2, Exosc3, Exosc4,
Exosc5, Exosc6, Exosc7, Exosc8, Exosc9, Fam76b, Fastk, Fastkd1, Fastkd2, Fastkd3, Fastkd5, Fbll1, Fmr1, Fto, Fus, Fxr1, Fxr2, Gdnf, Gigyf2, Gtpbp1, Gtpbp2, Gtsf1, Hbs1l, Helz, Hnrnpa0,
Hnrnpab, Hnrnpd, Hnrnpm, Hnrnpu, Hspa1a, Hspa1b, Igf2bp1, Igf2bp2, Igf2bp3, Ikbke, Jak2, Khnyn, Khsrp, L1td1, Larp1, Larp4b, Lrpprc, Lsm1, Lsm14b, Lsm2, Lsm4, Lsm5, Lsm6, Lsm7, Magoh,
Magohb, Mapk8, Mapk9, Mapkapk2, Meioc, Mettl14, Mettl16, Mettl3, Mex3d, Mir144, Mir196a-1, Mir196a-2, Mir196b, Mir451a, Mir451b, Mir466l, Mir7578, Mirlet7b, Mirlet7c-1, Mirlet7c-2, Mlh1, Mov10, Mrto4, Mtdh, Mtor,
Mtpap, Myd88, Myef2, N4bp2, Nanos1, Nanos2, Nanos3, Nbas, Nbdy, Ncbp1, Ncbp2, Nicol1, Noct, Npm1, Nrde2, Nudt12, Nudt16, Nudt16l2, Nynrin, Pabpc1, Pabpc4, Pabpn1, Pabpn1l, Paip1, Pan2,
Pan3, Parn, Patl1, Patl2, Pcbp4, Pde12, Pde6c, Pelo, Pias4, Piwil1, Piwil2, Piwil4, Pkp1, Pkp3, Plekhn1, Pnldc1, Pnpt1, Pnrc1, Pnrc2, Prr5l, Prrc2a, Prrc2b, Pum1, Pum2, Pym1,
Qki, Rbm10, Rbm24, Rbm33, Rbm38, Rbm46, Rbm47, Rbm8a, Rbx1, Rc3h1, Rc3h2, Rida, Rnasel, Rnps1, Rock1, Rock2, Samd4, Samd4b, Scgb1a1, Secisbp2, Senp1, Skic2, Skic3, Skic8, Slc11a1,
Slfn14, Slirp, Smg1, Smg5, Smg6, Smg7, Smg8, Smg9, Snd1, Srsf1, Ssb, Stat3, Supv3l1, Swt1, Syncrip, Taf15, Tardbp, Tbrg4, Tent2, Tent4a, Tent4b, Tent5a, Tent5b, Tent5c, Tent5d,
Tesk1, Thrap3, Tirap, Tnrc6a, Tnrc6b, Tnrc6c, Tob1, Traf2, Traf3ip2, Traf5, Trim71, Ttc5, Tut1, Tut4, Tut7, Upf1, Upf2, Upf3a, Upf3b, Vegfa, Vim, Vip, Xrn1, Xrn2, Ybx1,
Ybx2, Ythdf1, Ythdf2, Ythdf3, Zar1, Zc3h12a, Zc3h12b, Zc3h12c, Zc3h12d, Zc3h14, Zc3hav1, Zcchc7, Zfp36, Zfp36l1, Zfp36l2, Zfp36l3, Zhx2
